Disease: Perlman syndrome
Species: Mus musculus
Database: Alliance of Genome Resources disease annotations
Description: A syndrome characterized by polyhydramnios with neonatal macrosomia, nephromegaly, distinctive facial appearance, renal dysplasia, nephroblastomatosis, and predisposition to Wilms tumor. It shows similarities to Beckwith-Wiedemann syndrome.
Identifier: DOID:0060476
Synonyms: DIS3L2-RELATED CONDITION; nephroblastomatosis, fetal ascites, macrosomia and Wilms tumor; nephroblastomatosis - fetal ascites - macrosomia - Wilms tumor; PRLMNS; renal hamartomas, nephroblastomatosis, and fetal gigantism
Parent terms: is a nephroblastoma; is a syndrome; is a Fetal Macrosomia
Evidence codes: IEA electronic annotation; TAS traceable author statement

Associated genes (1):
- Dis3l2 (DIS3 like 3'-5' exoribonuclease 2): implicated via orthology, IEA based on DIS3L2 (Hsa), Dis3l2 (Dme) | implicated, TAS (Dis3l2<em3Jtm>) PMID:29950491; TAS (Dis3l2<em1Jtm>) PMID:29950491
